# hemopoiesis

Organism: Danio rerio
Source: ZFIN single-gene phenotypes, by affected structure or process
Aspect: biological process

The process whose specific outcome is the progression of the myeloid and lymphoid derived organ/tissue systems of the blood and other parts of the body over time, from formation to the mature structure. The site of hemopoiesis is variable during development, but occurs primarily in bone marrow or kidney in many adult vertebrates.

Genes whose perturbation gives this phenotype (40):
- acvr1l (activin A receptor, type 1 like): (quality) acvr1l<gl2/gl2> ZDB-PUB-060503-2
- asxl1 (ASXL transcriptional regulator 1): (disrupted) asxl1<zdf35/zdf35> ZDB-PUB-190509-2
- birc5a (baculoviral IAP repeat containing 5a): (decreased occurrence) WT + MO1-birc5a ZDB-PUB-090330-14
- birc5b (baculoviral IAP repeat containing 5b): (decreased occurrence) WT + MO1-birc5b ZDB-PUB-090330-14
- bmper (BMP binding endothelial regulator): (disrupted) la781Tg + MO3-bmper ZDB-PUB-070711-43
- cobll1b (cordon-bleu WH2 repeat protein like 1b): (disrupted) AB + MO1-cobll1b ZDB-PUB-170227-10
- dhx8 (DEAH-box helicase 8): (disrupted) dhx8<hg9/hg9>; y1Tg (EKW) ZDB-PUB-120315-3
- dnmt1 (DNA methyltransferase 1): (disrupted) AB + MO4-dnmt1 ZDB-PUB-150529-9
- eaf1 (ELL associated factor 1): (process quality) AB + MO3-eaf1 ZDB-PUB-140321-9
- etv5a (ETS variant transcription factor 5a): (disrupted) TU + MO5-etv5a + MO5-tp53 ZDB-PUB-131112-9; (disrupted) TU + MO6-etv5a ZDB-PUB-131112-9
- fgf1a (fibroblast growth factor 1a): (disrupted) WT + MO1-fgf1a + MO2-fgf1a ZDB-PUB-070122-40
- fsd1 (fibronectin type III and SPRY domain containing 1): (decreased occurrence) fsd1<ioz104/ioz104> ZDB-PUB-190425-9; (decreased occurrence) AB + MO1-fsd1 ZDB-PUB-190425-9
- gata2b (GATA binding protein 2b): (process quality) WT + MO1-gata2b ZDB-PUB-150312-5
- gna13b (G protein subunit alpha 13b): (process quality) WT + MO3-gna13b ZDB-PUB-101201-39; (process quality) WT + MO2-gna13b ZDB-PUB-101201-39
- gpr65 (G protein-coupled receptor 65): (increased occurrence) WT + MO2-gpr65 ZDB-PUB-160226-22; (increased occurrence) WT + MO1-gpr65 ZDB-PUB-160226-22
- igfbp7 (insulin like growth factor binding protein 7): (disrupted) AB/TU + MO2-igfbp7 ZDB-PUB-090629-14; (disrupted) AB/TU + MO1-igfbp7 ZDB-PUB-090629-14
- ints11 (integrator complex subunit 11): (disrupted) WT + MO2-ints11 ZDB-PUB-090720-1
- ints5 (integrator complex subunit 5): (disrupted) WT + MO1-ints5 + MO2-ints5 ZDB-PUB-090720-1
- ints9 (integrator complex subunit 9): (disrupted) WT + MO1-ints9 ZDB-PUB-090720-1
- kras (KRas proto-oncogene, GTPase): (disrupted) WT + MO1-kras ZDB-PUB-080825-27
- meis1b (Meis homeobox 1 b): (decreased process quality) la2Tg + MO1-meis1b ZDB-PUB-101108-31
- mir142a (microRNA 142a): (decreased occurrence) mir142a<ioz13/ioz13> ZDB-PUB-170214-237
- ncoa1 (nuclear receptor coactivator 1): (process quality) sd2Tg; zf531Tg + MO2-ncoa1 ZDB-PUB-161215-13
- notch3 (notch receptor 3): (process quality) AB + MO6-notch3 ZDB-PUB-140919-8
- parn (poly(A)-specific ribonuclease (deadenylation nuclease)): (disrupted) AB + MO2-parn ZDB-PUB-150906-2; (disrupted) AB + MO1-parn ZDB-PUB-150906-2
- ptger4a (prostaglandin E receptor 4 (subtype EP4) a): (disrupted) WT + MO2-ptger4a ZDB-PUB-070629-21
- rpl11 (ribosomal protein L11): (process quality) WT + MO1-rpl11 ZDB-PUB-140213-13; (process quality) WT + MO1-rpl11 + MO4-tp53 ZDB-PUB-140213-13
- rps19 (ribosomal protein S19): (process quality) WT + MO1-rps19 ZDB-PUB-140213-13
- rps7 (ribosomal protein S7): (decreased process quality) rps7<hi1034bTg/hi1034bTg> ZDB-PUB-150702-3
- runx1 (RUNX family transcription factor 1): (disrupted) runx1<hg1/hg1> ZDB-PUB-100223-24; (disrupted) zf188Tg + MO9-runx1 ZDB-PUB-081022-37; (disrupted) runx1<hg1/hg1>; la2Tg ZDB-PUB-100223-24
- smoc2 (SPARC related modular calcium binding 2): (process quality) WT + MO4-tp53 + MO5-smoc2 ZDB-PUB-140722-8
- supt5h (SPT5 homolog, DSIF elongation factor subunit): (disrupted) WT + MO2-supt5h ZDB-PUB-110110-24
- taf3 (TAF3 RNA polymerase II, TATA box binding protein (TBP)-associated facto): (disrupted) sd2Tg + MO1-taf3 ZDB-PUB-090929-8
- tbx20 (T-box transcription factor 20): (disrupted) AB + MO1-tbx20 ZDB-PUB-021105-11
- tdg.1 (thymine DNA glycosylase, tandem duplicate 1): (process quality) sd2Tg; zf531Tg + MO2-tdg.1 ZDB-PUB-161215-13
- tfpi2 (tissue factor pathway inhibitor 2): (disrupted) WT + MO1-tfpi2 ZDB-PUB-141217-21; (disrupted) WT + MO1-tfpi2 + MO2-tfpi2 ZDB-PUB-141217-21; (disrupted) WT + MO2-tfpi2 ZDB-PUB-141217-21
- uchl5 (ubiquitin carboxyl-terminal hydrolase L5): (process quality) sd2Tg; zf531Tg + MO2-uchl5 ZDB-PUB-161215-13
- uhrf1 (ubiquitin-like with PHD and ring finger domains 1): (process quality) sd2Tg; zf531Tg + MO1-uhrf1 ZDB-PUB-161215-13; (disrupted) AB + MO1-uhrf1 ZDB-PUB-150529-9
- yap1 (Yes1 associated transcriptional regulator): (delayed) rj6Tg + MO2-yap1 ZDB-PUB-130405-1
- znf148 (zinc finger protein 148): (disrupted) WT + MO1-znf148 ZDB-PUB-060825-6; (disrupted) WT + MO2-znf148 ZDB-PUB-060825-6

Further genes annotated to more specific terms (260):
abcc5, adam8a, adnp2a, adnp2b, adnpa, adnpb, aggf1, ago2, agtpbp1, ak2, ak3, alas1, ap2a1, arhgef3, arl4aa, asm, bcl11ba, bdh2, bloc1s2, c1ql4l, cam, camk4, cbfa2t3, cbx6b, ccr7,
cdan1, cdca7a, cdk9, cdkn2aip, cebp1, cebpa, chrac1, chrd, chtf18, cicb, csf3r, csnk2b, csrnp1a, cxxc1b, cyp27b1, ddx41, ddx46, dhx15, dkc1, dlc, dld, drc9, dre-mir-451a, drll.3, eif1axb,
eif2b3, elavl1a, epb41b, epor, eps15l1b, etnppl, etsrp, etv7, ezh2, f2r, fgfr2, fgfr3, flvcr1, foxc1a, foxm1, g6pc3, gata1a, gba1, gemin5, gfi1aa, gfi1b, glrx5, gon4lb, gpr183a, hal,
haus3, hdac1, hdac6, hdac7a, hdac9b, hif1al, hoxd4a, hscb, hsp70l, ier3ip1, ift88, ihha, ikzf1, il7r, irak3, irf2bp2a, itga4, jag2b, jak1, jak2a, jak3, jas, jmjd1cb, kat5a, kat8,
kdm1a, kdm6bb, kif3a, klf17, klf3, klf6a, kmt2a, kri1, lamtor4, lmo2, lmo4la, lpar3, lrsam1, lsm8, mafba, mastl, mbd3b, mbd6, med12, metap2b, mettl22, mib1, mims2, mnr, mpx,
mrps6, mta3, myb, myct1a, myef2, naca, nbeal2, ncoa4, nelfb, nelfe, nfil3, nlrc3l, nol9, nop10, nop14, notch1a, notch1b, npas4l, osr1, pak4, paw, pdcd2, pdgfra, pkd2, plcg1,
pld1a, prdm16, prkcbb, prkdc, prpf8, ptch2, rag2, rasa3, rassf8b, rbpms, rgs18, rnf145b, rnf4, rpl18, rpl22, rpl22l1, rpl27, rpl5a, rps14, rps24, rps27.1, rps29, rraga, sae1, sbds,
scml4, sf3a3, sf3b1, sirt7, slc25a37, slc39a6, slc40a1, slc48a1b, slc7a7, smarca1, smarcal1, smarcc1a, smarcd1, smim1, snapc3, snrnp70, snx5, socs1a, socs1b, socs3a, sox10, sox17, sox32, sparc, spi1b,
spry4, stag1a, stat5a, sti, suz12a, tal1, tbl3, tbx16, tet2, tfap2a, tfr1a, tgfb1b, tmem88a, tnnt2a, tnpo3, top3a, topbp1, tpma, trim33, unm_sm07, unm_sm1038, unm_sm1216, unm_sm1258, unm_sm1262, unm_sm1266,
unm_sm1272, unm_sm1285, unm_sm1288, unm_sm1296, unm_sm1299, unm_sm1303, unm_sm1304, unm_sm1341, unm_sm1382, unm_sm1383, unm_sm1391, unm_sm1402, unm_sm1403, unm_sm1427, unm_sm1480, unm_sm280, unm_sm294, unm_sm296, unm_sm319, unm_sm322, unm_sm418, unm_sm426, unm_sm625, unm_sm683, unm_sm73,
unm_sm86, upf1, vdra, vgll4b, vhl, wdr43, wnt16, zbtb17, zfpm1, znf574

Identifier: GO:0030097
Synonyms: blood cell biosynthesis; blood cell formation; haemopoiesis; hematopoiesis
Parent terms: is a cell development
Child terms with annotated genes: hematopoietic progenitor cell differentiation (51); leukocyte differentiation (81); myeloid cell differentiation (150); embryonic hemopoiesis (69); definitive hemopoiesis (46); myeloid cell development (55); hematopoietic stem cell proliferation (5)
